Thyroid cancer anaplastic
Homo sapiens, Enrichr library Rare Diseases GeneRIF Gene Lists

Set type: genes associated with a disease
Resource: https://www.ncbi.nlm.nih.gov/gene/about-generif

Genes (338):
ABCG2 ABO ACKR3 ADIPOQ AKAP13 AKT1 ALK ASCL1 AURKA AURKB BAG3 BAK1 BAX BBC3 BCL10 BCL2 BECN1 BIRC5 BRAF BRD4 BUB1 CA9 CAV1 CAV2 CAV3
CBX7 CCDC80 CCL2 CCN1 CCNA1 CCND1 CD274 CD44 CD74 CD82 CDH1 CDKN1A CDKN1B CDKN1C CEBPB CLDN7 COL18A1 COL5A1 COPS5 CREM CTHRC1 CTNNA1 CTNNB1 CTSB CTSV
CXCL12 CXCL8 CXCR4 CYP24A1 CYP27B1 DICER1 DIO2 DIO3 DUSP26 DUSP6 E2F1 EGF EGFR EIF1AX EIF2S1 EIF4E EML4 ENPP2 EPCAM EPO EPOR ERBB2 ERG ESR1 ESR2
ETV6 EZH2 FASN FBN1 FBXO39 FHIT FN1 FOLH1 FOS FOXA1 FOXA2 FOXD3 FOXE1 FOXM1 FOXO3 FUCA1 FUT4 FUT8 GALNT3 GAPDH GPC3 GRK2 GSK3B HAND1 HBB
HBEGF HDAC1 HDAC2 HDAC6 HEXA HEXB HGF HIF1A HK2 HLTF HMGA1 HMGA1P6 HMGA1P7 HMGA2 HMGB1 HNF1A HNF1B HRAS ICAM1 ID1 IDH1 IDO1 IGF1 IGF1R IGF2BP3
IL10 IL11 IL4 IL6 IL6R INO80 INSL3 IQGAP1 ITCH ITGA6 KCNJ16 KDR KIT KLF4 KRAS KRT19 KRT8 L1CAM LAMC2 LCN2 LEP LEPR LGALS1 LGALS3 LGALS7
LIMK1 LINC00312 LOX LXN MAD2L1 MAGEA4 MALAT1 MAP2K1 MAP2K2 MAP2K4 MAPK14 MCAM MCL1 MCM5 MDM2 MDM4 MED12 MET MIR1-1 MIR125B1 MIR146A MIR146B MIR148A MIR197 MIR200A
MIR200B MIR200C MIR206 MIR20A MIR21 MIR221 MIR222 MIR25 MIR30A MIR30D MIR4295 MIR584 MIR99A MKI67 MMP1 MMP2 MMP7 MMP9 MRTFA MSTN MTOR MYC NAPSA NES NFKB1
NGFR NKX2-1 NOTCH1 NOTCH3 NRAS NTRK1 NTRK3 NUTM1 OGFR P2RX7 PARK7 PATZ1 PAX8 PCLAF PDCD1 PDCD4 PDGFRA PEBP1 PGD PHB1 PIK3CA PIK3CD PIK3CG PITX2 PJA2
PKM PLAUR PLK1 POMC POSTN PPARG PRKAR1A PRKCE PROM1 PROX1 PRUNE1 PTBP1 PTEN PTGS2 PTH1R PTK2 PVT1 RAET1G RAET1L RAP1GAP RAPGEF3 RASAL1 RASSF1 RASSF5 RBBP4
RBL1 RBM10 RELA RET RHOB RLN2 ROS1 RUNX2 RXRA RXRG S100A10 S100A11 S100A4 S100A8 S1PR1 S1PR2 S1PR3 SDC1 SERPINB5 SFN SHH SKP2 SLC16A1 SLC16A2 SLC16A4
SLC26A4 SLC2A1 SLC5A5 SMAD4 SMAD7 SNAI1 SNAI2 SOD2 SOD3 SORT1 SOX2 SP1 SPARC SPC24 SPINT1 SRF SSTR1 SSTR2 SSTR3 SSTR4 SSTR5 STAT3 STMN1 STOML2 STRN
TACC3 TACSTD2 TCEAL4 TERT TFG TFRC TG TGFB1 TGFB3 TIMP4 TLR3 TMEM184C TMSB10 TNC TNF TNFRSF8 TNFSF10 TNFSF8 TOMM20 TP53 TP53INP1 TRAP1 TSHR TUSC2 TWIST1
TXNIP UBE2C ULBP2 USP22 VCAN VDR VEGFA VEGFC WNT5A WT1 XIAP YAP1 ZBTB16
